Andersen Syndrome
Homo sapiens, Enrichr library DisGeNET

Set type: genes associated with a disease
Resource: https://www.disgenet.org

Genes (22):
- KCNH2 (potassium voltage-gated channel subfamily H member 2)
- RYR2 (ryanodine receptor 2)
- SCN5A (sodium voltage-gated channel alpha subunit 5)
- COL4A3 (collagen type IV alpha 3 chain)
- KCNJ2 (potassium inwardly rectifying channel subfamily J member 2)
- KCNA3 (potassium voltage-gated channel subfamily A member 3)
- KCNE1 (potassium voltage-gated channel subfamily E regulatory subunit 1)
- APOE (apolipoprotein E)
- PRKAR1A (protein kinase cAMP-dependent type I regulatory subunit alpha)
- MYH9 (myosin heavy chain 9)
- COL4A4 (collagen type IV alpha 4 chain)
- PON1 (paraoxonase 1)
- NR4A3 (nuclear receptor subfamily 4 group A member 3)
- MTHFR (methylenetetrahydrofolate reductase)
- ANK2 (ankyrin 2)
- KCNQ1 (potassium voltage-gated channel subfamily Q member 1)
- PIP (prolactin induced protein)
- KCNJ5 (potassium inwardly rectifying channel subfamily J member 5)
- COL4A5 (collagen type IV alpha 5 chain)
- CLCN1 (chloride voltage-gated channel 1)
- KCNE2 (potassium voltage-gated channel subfamily E regulatory subunit 2)
- KCNJ12 (potassium inwardly rectifying channel subfamily J member 12)
